drug-induced hepatitis
Homo sapiens, Alliance of Genome Resources disease annotations

Liver disease lasting six months or more, caused by an adverse drug effect. The adverse effect may result from a direct toxic effect of a drug or metabolite, or an idiosyncratic response to a drug or metabolite.

Identifier: DOID:2044
Synonyms: chronic hepatitis, drug-induced; chronic hepatitis, drug-related; Drug-Induced Hepatitides; Drug-Induced Liver Injury, Chronic
Parent terms: is a Chemical and Drug Induced Liver Injury; is a Chronic Hepatitis
Evidence codes: IAGP association of genotype and phenotype; IEA electronic annotation

Associated genes (3):
- ABCC2 (ATP binding cassette subfamily C member 2): implicated, IAGP PMID:17502832
- CYP2E1 (cytochrome P450 family 2 subfamily E member 1): implicated via orthology, IEA based on Cyp2e1 (Rno)
- HMGCR (3-hydroxy-3-methylglutaryl-CoA reductase): implicated via orthology, IEA based on Hmgcr (Rno)

Shown not to apply (1):
- ABCC2 : not implicated, IAGP PMID:22178260
